Gene list: PTPN1
Species: Homo sapiens
Database: Harmonizome dataset NURSA Protein-Protein Interactions
Description: protein tyrosine phosphatase, non-receptor type 1. The protein encoded by this gene is the founding member of the protein tyrosine phosphatase (PTP) family, which was isolated and identified based on its enzymatic activity and amino acid sequence. PTPs catalyze the hydrolysis of the phosphate monoesters specifically on tyrosine residues. Members of the PTP family share a highly conserved catalytic motif, which is essential for the catalytic activity. PTPs are known to be signaling molecules that regulate a variety of cellular processes including cell growth, differentiation, mitotic cycle, and oncogenic transformation. This PTP has been shown to act as a negative regulator of insulin signaling by dephosphorylating the phosphotryosine residues of insulin receptor kinase. This PTP was also reported to dephosphorylate epidermal growth factor receptor kinase, as well as JAK2 and TYK2 kinases, which implicated the role of this PTP in cell growth control, and cell response to interferon stimulation. Two transcript variants encoding different isoforms have been found for this gene. [provided by RefSeq, Jul 2013] (NCBI Entrez Gene Database, 5770)
Link: http://www.ncbi.nlm.nih.gov/gene/5770
Set type: interacting protein
Association: protein-protein associations by co-occurrence of proteins in complexes recovered using IP-MS
Measurement: protein complex by immuno-precipitation followed by mass spectrometry

Genes (7):
ITIH2 SNW1 AASDH SAAL1 SPAG9 H2BC3 TMEM200A
